Organism: Homo sapiens
Source: Harmonizome dataset DGIdb Drug Targets 2026
Set type: drug
Association: protein-drug associations by data aggregation and curation
Measurement: association by data aggregation

Genes (18):
MC2R, UGT1A4, KCNH1, BDNF, NR1H4, SLC6A2, RXRA, SLC6A4, APEX1, CHRM2, KCNH2, DRD1, CYP1A2, CYP2D6, CYP2C9, CYP2C19, CYP3A4, EHMT2

Gene set: IMIPRAMINE HYDROCHLORIDE
Link: https://dgidb.org/results?searchType=drug&searchTerms=IMIPRAMINE HYDROCHLORIDE
